# Selenocysteine synthesis

Organism: Homo sapiens
Source: miEAA, miRPathDB Reactome mature

microRNAs (32):
hsa-miR-18a-3p hsa-miR-1250-5p hsa-miR-4433a-5p hsa-miR-4477a hsa-miR-494-5p hsa-miR-186-5p hsa-let-7a-5p hsa-miR-22-3p hsa-miR-423-3p hsa-miR-193b-3p hsa-miR-1296-5p hsa-miR-615-3p hsa-miR-1180-3p hsa-miR-31-5p hsa-miR-410-5p hsa-miR-100-5p hsa-miR-99a-5p hsa-miR-6717-5p hsa-miR-766-3p hsa-miR-324-3p hsa-miR-6828-3p hsa-miR-4748 hsa-miR-4464 hsa-miR-125b-5p hsa-miR-484
hsa-miR-16-5p hsa-miR-323b-5p hsa-miR-744-5p hsa-miR-331-3p hsa-miR-652-3p hsa-miR-92a-3p hsa-miR-1260b
